# CRYPTOZOOSPERMIA

Organism: Rattus norvegicus
Source: Rat Genome Database disease ontology annotations
Evidence codes: ISO sequence orthology

A type of low sperm count where ejaculated semen contains less than 100,000 spermatozoa per ml. With cryptozoospermia, the sperm count may fluctuate and a zero sperm count in the ejaculate may be initially measured. If sperm are observed in a second semen sample following centrifugation, the diagnosis of cryptozoospermia can be made and azoospermia can be ruled out.

Genes annotated directly (5):
- Tex15 (testis expressed 15, meiosis and synapsis associated): ISO from ClinVar PMID:25741868
- Sos1 (SOS Ras/Rac guanine nucleotide exchange factor 1): ISO from ClinVar PMID:25741868
- Ar (androgen receptor): ISO from ClinVar PMID:28492532
- Trim71 (tripartite motif containing 71): ISO from ClinVar PMID:25741868
- Dmc1 (DNA meiotic recombinase 1): ISO from ClinVar

Identifier: DOID:9003436
Synonyms: Cryptospermia
Parent terms: is a oligospermia
